regulation of intracellular mRNA localization
Arabidopsis thaliana, Gene Ontology annotations

Any process that modulates the frequency, rate or extent of intracellular mRNA localization.

Identifier: GO:1904580
Synonyms: regulation of establishment and maintenance of intracellular RNA localization; regulation of intracellular mRNA localisation; regulation of mRNA localization, intracellular
Parent terms: is a regulation of localization
Regulates: regulates intracellular mRNA localization
Aspect: biological process
Evidence codes: IMP mutant phenotype

Genes annotated directly (1):
- SPI (BEACH-DOMAIN HOMOLOG A1): acts upstream of or within, IMP PMID:26133670
